Organism: Xenopus laevis
Source: Gene Ontology annotations
Aspect: biological process
Evidence codes: IEA electronic annotation

Genes annotated directly (2):
- bmp4.L (bone morphogenetic protein 4 L homeolog): acts upstream of or within, IEA
- bmp4.S (bone morphogenetic protein 4 S homeolog): acts upstream of or within, IEA

Further genes annotated to more specific terms (36):
- mecom.S (MDS1 and EVI1 complex locus S homeolog)
- sobp.L (sine oculis binding protein homolog L homeolog)
- otx2.S (orthodenticle homeobox 2 S homeolog)
- aplnr.L (apelin receptor L homeolog)
- irx1.S (iroquois homeobox 1 S homeolog)
- gdnf.L (glial cell derived neurotrophic factor L homeolog)
- wt1.S (WT1 transcription factor S homeolog)
- lhx1.L (LIM homeobox 1 L homeolog)
- irx3.L (iroquois homeobox 3 L homeolog)
- sox9.L (SRY-box 9 L homeolog)
- phactr4.S (phosphatase and actin regulator 4 S homeolog)
- sdc4.L (syndecan 4 L homeolog)
- lrp2.L (LDL receptor related protein 2 L homeolog)
- irx1.L (iroquois homeobox 1 L homeolog)
- adam11.L (ADAM metallopeptidase domain 11 L homeolog)
- clk1.L (CDC like kinase 1 L homeolog)
- rfx2.S (regulatory factor X2 S homeolog)
- six1.L (SIX homeobox 1 L homeolog)
- tcf21.L (transcription factor 21 L homeolog)
- wnt6.S (Wnt family member 6 S homeolog)
- pou5f3.3.L (POU class 5 homeobox 3, gene 3 L homeolog)
- setdb2.S (SET domain bifurcated 2 S homeolog)
- foxn4.S (forkhead box N4 S homeolog)
- sfrp5.L (secreted frizzled-related protein 5 L homeolog)
- hey1.S (hes related family bHLH transcription factor with YRPW motif 1 S homeolog)
- phactr4.L (phosphatase and actin regulator 4 L homeolog)
- dvl2.L (dishevelled segment polarity protein 2 L homeolog)
- gipc1.L (GIPC PDZ domain containing family member 1 L homeolog)
- vangl2.L (VANGL planar cell polarity protein 2 L homeolog)
- pou5f3.2.L (POU class 5 homeobox 3, gene 2 L homeolog)
- nckap1.L (NCK-associated protein 1 L homeolog)
- fgf1.L (fibroblast growth factor 1 L homeolog)
- foxi1.L (forkhead box I1 L homeolog)
- aplnr.S (apelin receptor S homeolog)
- sdc4.S (syndecan 4 S homeolog)
- sox9.S (SRY-box 9 S homeolog)

GO term: epithelial tube morphogenesis
The process in which the anatomical structures of a tube are generated and organized from an epithelium. Epithelial tubes transport gases, liquids and cells from one site to another and form the basic structure of many organs and tissues, with tube shape and organization varying from the single-celled excretory organ in Caenorhabditis elegans to the branching trees of the mammalian kidney and insect tracheal system.
Identifier: GO:0060562
Parent terms: is a morphogenesis of an epithelium; is a tube morphogenesis
Child terms with annotated genes: embryonic heart tube morphogenesis (3); branching morphogenesis of an epithelial tube (5); renal tubule morphogenesis (9); otic vesicle morphogenesis (5); epithelial tube formation (26); nephric duct morphogenesis (1)
